Klf4 (Kruppel-like transcription factor 4 (gut)) (part 7 of 8)
Mus musculus, UniBind robust binding sites

Method: ChIP-seq peaks with a well-placed motif match, within 1000 bases of a transcription start site; from most of the collection's experiments

Genes with a site, most supported first, continued:
Khdrbs2, Neurl3, ENSMUSG00000087589, Gm15457, Lonrf2, Gm37707, Npas2, Rfx8, Gm16894, Pou3f3, 9330175M20Rik, Gm28323, Stat4, Aox4, Ndufb3, Hycc2, Sumo1, ENSMUSG00000100811, Lancl1, Erbb4, ENSMUSG00000101764, Igfbp5, ENSMUSG00000093155, Prkag3, Gm16582,
Mir375, A630095N17Rik, Asic4, Gm28387, Pax3, Dock10, ENSMUSG00000087008, Rhbdd1, Col4a4, Col4a3, Slc16a14, Gm16038, ENSMUSG00000087538, Gm37447, Akp-ps1, Alppl2, Akp3, Ugt1a8, Ramp1, Klhl30, Gm29099, ENSMUSG00000101522, Ano7, Serpinb2, Sctr,
Cd55b, Cd55os, Gm37283, Platr1, ENSMUSG00000096712, Ube2t, Ptprv, Ptpn7, Tnni1, Gm37759, Gm26568, Gm37101, ENSMUSG00000080078, Hmcn1, Gm47995, Tor3a, Gm36975, Prrx1, Gm16548, Gm32569, Gm37559, Mael, Ildr2, Gm37232, Pcp4l1,
Ufc1, ENSMUSG00000092085, Gm36992, Gm38300, Susd4, ENSMUSG00000103478, ENSMUSG00000103942, Kcnk2, ENSMUSG00000104507, Gm38245, Gm2272, ENSMUSG00000094131, Mir205hg, ENSMUSG00000103776, Cr2, H60c, Rab32, ENSMUSG00000019865, Vta1, Slc35d3, 4930405J17Rik, Gm48189, Mir7663, Gm15271, Hdac2,
Gm8055, ENSMUSG00000111171, ENSMUSG00000111368, Gm47927, Gm47389, Vgll2, Gm36595, Smpdl3a, LOC100504180, Mir6906, Gm47594, Mir7662, Ddx21, Gm47257, Lrrtm3, Gm47895, 1110002J07Rik, Gm26576, 4930543I11Rik, Tmem26, Gm33035, ENSMUSG00000112566, Cisd1, Rab36, Upb1,
Vpreb3, ENSMUSG00000085468, Gm47992, ENSMUSG00000099247, Slc1a6, 2610008E11Rik, Gm17134, ENSMUSG00000084658, Lingo3, Tmprss9, Sgta, Thop1, Mir3057, Smim44, Aldh1l2, Gm34113, Gm38575, Ascl4, 1810014B01Rik, Arl1, Gm4925, Gas2l3, Snrpf, 4933408J17Rik, Gm47156,
ENSMUSG00000117008, 4930459C07Rik, Gm48507, Dcn, ENSMUSG00000112647, Rassf9, Gm48207, Gm40765, ENSMUSG00000084865, Ptprr, ENSMUSG00000112242, Gm32141, ENSMUSG00000112871, ENSMUSG00000111926, Gm36208, Mir546, Cyp27b1, Agap2, Arhgap9, Coxfa4l2, Nab2, Prim1, Nabp2, Mir6917, Or9r3,
ENSMUSG00000084211, ENSMUSG00000083015, Sec14l3, Cabp7, Pgam2, ENSMUSG00000084347, Gm23582, ENSMUSG00000077621, 1700061J23Rik, Gm12713, ENSMUSG00000081658, Mpg, Efcab9, Rpsa-ps4, ENSMUSG00000073052, Lncucc1, ENSMUSG00000045877, Havcr2, ENSMUSG00000086981, Flt4, ENSMUSG00000092894, Msantd5, Platr20, Fstl4, ENSMUSG00000086039,
Ccdc69, Slc36a2, ENSMUSG00000086460, Gria1, Hand1, H2bc27, H3f4, Prss38, Gm15755, ENSMUSG00000085551, Zfp287, Cdrt4, Cdrt4os2, Gm12285, Myocd, Mir6406, Tmem95, Bcl6b, Rnasek, Gm48818, Gm24143, Shpk, Vps53, Gosr1, Slc6a4,
Abhd15, Cryba1, Slc13a2os, Sebox, ENSMUSG00000086474, Atad5, Gm38577, Slfn9, ENSMUSG00000096205, ENSMUSG00000098641, ENSMUSG00000104896, Hsf5, Mir142b, Mir142, Tspoap1, Mks1, Srsf1, Gm11508, Gm15893, ENSMUSG00000085798, Gm11494, Ca10, Chad, Dlx3, Phb1,
Gm11534, Atp5mc1, Hoxb13, Hoxb3, Gm11537, Gm11532, Mir8103, Neurod2, Ppp1r1b, Ikzf3, Gsdma3, Csf3, Ccr7, Krt17, Krt42, Gast, Kat2a, ENSMUSG00000065944, ENSMUSG00000085594, Pyy, Gm25337, Gm11627, Fam187a, Kif18b, ENSMUSG00000085360,
Plekhm1, Wnt3, Gm8738, ENSMUSG00000082706, Gm11639, Prr29, Gm11712, ENSMUSG00000086078, Kcnj16, Sstr2, Dnai2, Btbd17, Slc16a5, Nup85, Slc25a19, Tmem94, Smim5, Unk, Snhg20, ENSMUSG00000089343, Dnah17, Rbfox3, Gm11752, ENSMUSG00000093264, Npb,
Dcxr, Cbr2, Uts2r, Fn3k, Ptchd3, Gm15643, Pomc, Slc7a15, 1700022H16Rik, Mir6387, Cimip5, ENSMUSG00000113956, Gm49957, ENSMUSG00000116606, Gm28503, 9030624G23Rik, Gm9318, ENSMUSG00000113616, Rps7, Lrrc72, Gm17056, ENSMUSG00000064489, Ttc6, ENSMUSG00000113531, Nemf,
Gm8075, Akap5, Gpx2, Plek2, Rdh12, Gm47765, S2bpcox16, Synj2bp, ENSMUSG00000091947, Acot1, Rps6kl1, Pgf, Mlh3, Gm46998, Nrxn3, Cep128, Gm26839, Trip11, ENSMUSG00000093579, Fam181a, Serpina3n, Gm47648, Gm17033, Mir370, ENSMUSG00000077879,
Gm22981, Gm25856, Mir882, ENSMUSG00000097381, 5033406O09Rik, Ahnak2, Dync2i1, D230030E09Rik, Gm18783, Gm48530, Tasor2, Gm48010, Klf6, Chrm3, Gm47021, Gpr137b, Ggps1, Vps41, Amph, H2ac13, H2bc13, ENSMUSG00000105014, H2ac15, H2bc15, ENSMUSG00000105580,
H1f5, H2bc11, H2ac11, ENSMUSG00000105433, Gm11333, H3c7, H3c4, H3c3, H2bc3, H2ac5-ps, ENSMUSG00000106595, H2ac4, ENSMUSG00000106203, Scgn, D130043K22Rik, Mrs2, Cdkal1, Hus1b, Gm48073, Serpinb1-ps1, Serpinb6b, ENSMUSG00000113883, Eci3, Gm40910, Gm47217,
Gm48703, Ppp1r3g, ENSMUSG00000114746, Nrn1, Gm47732, Gm47754, Gm35160, ENSMUSG00000114585, Ranbp9, Gm33489, ENSMUSG00000113458, 4930471G24Rik, A330033J07Rik, Zfp169, ENSMUSG00000053181, Omd, Gm48623, Thoc3, Eif4e1b, Gm16249, Mir6943, ENSMUSG00000110477, Slc28a3, Gm47942, Gm46419,
ENSMUSG00000080668, Gm3325, ENSMUSG00000113504, Gm47602, Gm31218, Zfp640, Zfp455, Zfp874b, Zfp65, Zfp493, Gm48593, Med10, Ndufs6, Eprn, Slc6a3, Slf1, 2210408I21Rik, 3110006O06Rik, Adgrv1, Hapln1, Dmgdh, Bhmt2, Gm48287, Gm48609, Gfm2,
Nsa2, Gm41043, Srek1, Cwc27, Srek1ip1, Gm15286, Gm37427, Ddx4, Gm26349, Gm3411, Gm3667, Psmd6, Gm19018, Dusp13b, Gm49098, ENSMUSG00000114922, Dcp1a, Dnah1, Gm49217, Chat, Syt15, Nrg3, Sh2d4b, Gm49081, Gm49364,
Gm49194, Gm48912, 4933425B07Rik, Gm49319, Gmfb, Gm10371, Gm49132, Otx2, Pnp2, ENSMUSG00000115827, Gm43766, Gm30214, Trav12-2, Trav5-2, Trav13-2, Trav18, ENSMUSG00000089469, Dad1, Mir6948, Cebpe, Slc7a8, Slc22a17, Ngdn, Dhrs2, Dhrs4,
Nfatc4, Ctsg, Fgf9, Phf11d, ENSMUSG00000021983, 4930563I02Rik, Amer2, Gm37820, Gm26969, Defb30, ENSMUSG00000087652, ENSMUSG00000114658, Fbxo16, Nuggc, Scara5, Ephx2, Ccar2, Gm49131, Ccdc122, Lacc1, Tnfsf11, Gm49011, Pcdh8, ENSMUSG00000115720, Gm49238,
Rbm26, Gm6145, Mir17hg, Gpc6, Sox21, Sox21os1, 1700044C05Rik, Cldn10, ENSMUSG00000115146, Nalcn, Ccdc152, ENSMUSG00000115151, Adamts12, Cdh6, Gm41277, Gm48996, Gm49233, ENSMUSG00000094704, Gm49296, ENSMUSG00000088062, Tspyl5, Nipal2, Cox6c, Kcnv1, Mir1907,
Samd12, Gm49211, Gm16006, Tyw2, ENSMUSG00000115062, Adcy8, Col22a1, Mroh5, ENSMUSG00000093340, Psca, Slurp1, Ly6k, Zc3h3, Apol7a, Gm22107, C1qtnf6, Gm49490, Sh3bp1, Gm49510, ENSMUSG00000084864, ENSMUSG00000115962, Gm8375, Cacna1i, Enthd1, ENSMUSG00000058357,
Mei1, Mcat, Ttc38, Gtse1, Tafa5, ENSMUSG00000093831, Ppp6r2, Klhdc7b, Redic1, Gm49506, Ddx23, Kmt2d, Gm49437, ENSMUSG00000116506, Prph, Gm25999, ENSMUSG00000095635, ENSMUSG00000090500, Gm21917, AU021063, Mir1941, Krt6a, Krt79, Myg1, Amhr2,
Gm4544, Hoxc11, Hoxc5, Cmarr, Nfe2, Gm49482, ENSMUSG00000008658, Gm24667, Shisa9, Pla2g10, Pla2g10os, Bmerb1, Ifitm7, Gm49517, Gm49595, 2610318N02Rik, Mir130b, Mir301b, Lztr1, Gm18335, Fam246a, Gm49588, ENSMUSG00000116913, Gm15651, Snord2,
Gm49624, Hes1, Gm49645, Gm536, Nrros, Smbd1, Adcy5, Stfa3, Fbxo40, Gm21816, Adamts5, Gm32865, Gm49707, Gm49727, ENSMUSG00000098983, Gm49961, ENSMUSG00000116947, Sh3bgr, Dscam, Ldhal6b, 3300005D01Rik, ENSMUSG00000096780, Rnaset2a, Gm49673, T2,
Gm24794, Zfp960, Has1, Zfp947, Zfp994, Kremen2, Gm25092, ENSMUSG00000095266, Snord60, ENSMUSG00000080342, Rpl3l, Wdr90, ENSMUSG00000118105, Mrpl28, Gm50013, Grm4, Hmga1, Gm49774, Pacsin1, Snrpc, Rpl10a, Gm49889, Pxt1, ENSMUSG00000086534, Gm50250,
Gm50245, A530088E08Rik, Zfp870, Cyp4f41-ps, Zfp472, Pfdn6, Wdr46, Col11a2, Gpsm3, Ppt2, Gm20460, Tnxb, Slc44a4, Snord52, Mir6973a, Atp6v1g2, Nfkbil1, H2-Q3, H2-Q10, Gm20442, Ier3, ENSMUSG00000087443, ENSMUSG00000098716, H2-T3, Or2i1,
Enpp5, Gm25008, Dnph1, Usp49, Tomm6os, Frs3os, AY702103, Tbc1d5, ENSMUSG00000117111, St6gal2, Zfp119b, Fsd1, ENSMUSG00000084755, Chaf1a, Safb2, Safb, Nudt12, ENSMUSG00000117229, Gm49927, 1700016K05Rik, Gm36201, 2410021H03Rik, Gm4566, Gm15641, Alk,
Srd5a2, Gm9351, Gm50034, ENSMUSG00000117509, ENSMUSG00000099159, 0610012D04Rik, Gm30794, Lhcgr, ENSMUSG00000071033, ENSMUSG00000105477, Gm50023, ENSMUSG00000117359, Gm29200, Dsc3, Gm10269, 4930426D05Rik, Mir187, Syt4, Gpr17, Gm22788, ENSMUSG00000096804, ENSMUSG00000091842, Eif4ebp3, Zmat2, Taf7,
Pcdhgb7, Pcdhga12, Gm26672, BC037039, Gm29994, Arap3, Gm19100, Fgf1, Gm15334, Gm41708, Pou4f3, Ppp2r2b, Kcnn2, ENSMUSG00000118074, Gm50223, Prr16, Gm41724, 9330117O12Rik, Zfp608, Gm4221, Gm50289, Megf10, ENSMUSG00000089095, Slc27a6, Pdgfrb,
Gm37774, St8sia3os, Oacyl, Gm25150, Rax, Gm50260, ENSMUSG00000088144, Gm10532, Slc14a1, Gm18978, Rbfaos, ENSMUSG00000118225, Ppp6r3, ENSMUSG00000117739, Acy3, B4gat1, Gm50388, Sart1, ENSMUSG00000117959, 4930481A15Rik, Rnaseh2c, Mir192, Mir194-2, Catsperz, ENSMUSG00000118330,
Vwce, Foxb2, Trpm6, ENSMUSG00000118047, Mamdc2, Gm22144, Gm50300, ENSMUSG00000096796, Gm34432, ENSMUSG00000090737, Rln1, Il33, ENSMUSG00000058816, Lipn, Ch25h, Gm26902, Ifit3b, Hectd2, ENSMUSG00000092994, Cyp26a1, Ffar4, Tctn3, Cc2d2b, Frat1, Rrp12,
Gm23113, Morn4, ENSMUSG00000118236, Gm24400, Cpn1, Cyp2c23, Gm50323, Gm50337, Sec31b, Pax2, Tlx1, Poll, Dpcd, Psd, Calhm2, Gm50281, Mir8090, ENSMUSG00000067063, Gm50286, Vax1, 2700089I24Rik, Mplkipl1, Cdnf, Msantd7, Hspa14,
ENSMUSG00000086670, Proser2, Gm38386, Itih5, ENSMUSG00000083305, Nebl, Gm13353, ENSMUSG00000056329, Gpr158, Gad2, Dph7, Noxa1, Sapcd2, Snora17, Gm13398, Mrps2, Rpsa-ps9, Ttf1, ENSMUSG00000089597, Gm32316, Qrfp, Mir3154, Mir199b, Gm23369, Cutal,
Gm43761, Morn5, Ndufa8, Gm13589, Olfml2a, Galnt13, ENSMUSG00000091922, 5330411J11Rik, Gm28638, Phospho2, Cfap210, Cybrd1, Gm28640, Gm13672, Cyct, Fkbp7, Ccdc141, Gm13661, Gm14469, Nup35, Zfp804a, Mir130a, Gm13715, Or5m3b, ENSMUSG00000082028,
Fnbp4, C1qtnf4, ENSMUSG00000075036, Gm13780, Alx4, Alkbh3os1, Commd9, Gm24644, Gm29053, Meis2, Gm36979, Vps39, Gm14978, Duoxa2, Duox2, ENSMUSG00000086416, ENSMUSG00000053615, Cops2, Gpat2, Prom2, Mrps5, ENSMUSG00000087528, Mir6973b, Lrrn4, Plcb1,
Pak5, ENSMUSG00000082849, Tasp1, Zfp133-ps, 6430503K07Rik, Pax1, Sstr4, Gm14133, Zfp1001, 1700030C14Rik, Ttll9, Tm9sf4, ENSMUSG00000083097, 1700003F12Rik, Gm14216, ENSMUSG00000087323, Norad, Myl9, Tti1, Rprd1b, 1700060C20Rik, D630003M21Rik, Slc32a1, Gm14204, Lpin3,
Gm16751, Gm25881, Kcnk15, Slpi, Gm25512, Tnnc2, Zswim1, Gm11467, ENSMUSG00000088063, Gm11476, ENSMUSG00000087684, Gm14260, Gm14273, Tubb1, ENSMUSG00000078872, ENSMUSG00000061897, B230312C02Rik, Col20a1, Eef1a2, Fndc11, Pex2, ENSMUSG00000085702, Slc7a14, ENSMUSG00000044434, Gm43668,
Sox2, Gm21388, Gm37261, ENSMUSG00000074603, Gm37170, Gm43803, Gm30735, Erich6, Med12l, Gm43570, Aadacl2, Slc33a1, Gm26850, Gfm1, Gm3513, ENSMUSG00000102595, Sfrp2, Gm37207, Gm37575, Etv3l, Insrr, Bcan, ENSMUSG00000097428, Bglap3, Slc25a44,
Syt11, ENSMUSG00000074467, She, Nup210l, Jtb, Selenbp1, Vps72, Gabpb2, Gm16740, Bnipl, Gm4349, Gm42743, Gm20628, H2bc18, Gphr, Gja5, Gm42819, Zfp697, Gm43062, ENSMUSG00000104768, Gm29560, Kcna2, Gstm6, Gm12524, Psma5,
ENSMUSG00000085102, ENSMUSG00000088185, Gm43435, Extl2, Slc30a7, Gm29151, Gm43191, Dpyd, ENSMUSG00000098097, ENSMUSG00000106376, Synpo2, Pitx2, Gm43072, Gm43430, Gm43691, Gm43724, Gm19166, ENSMUSG00000105797, ENSMUSG00000105023, Asb17os, Msh4, AI606473, ENSMUSG00000085558, Fsbp, Necab1,
ENSMUSG00000107859, Klhl32, Epha7, Tesk1, Or13e8, Pax5, Trmt10b, ENSMUSG00000098518, Abca1, Svep1, Rnf183, ENSMUSG00000085223, Col27a1, Rasef, ENSMUSG00000085034, ENSMUSG00000084718, Saxo1, ENSMUSG00000085108, Haus6, Rps6, Gm13282, ENSMUSG00000073809, Gm13286, ENSMUSG00000086074, Cyp2j13,
Gm12795, Gm12798, Lepr, Shisal2a, 9630013D21Rik, ENSMUSG00000094405, ENSMUSG00000096280, ENSMUSG00000087228, Slc6a9, Gm17114, Mir7226, Med8, Szt2, Gm12866, Gm12898, Gm37817, Gm12915, 1700125G02Rik, Sfpq, Gm12947, Ak2, Fndc5, Txlna, Spocd1, Gm25261,
Gm12992, Gm17300, Ppp1r8, Tmem222, Slc9a1, Mir5122, Gm13061, Lin28a, Nipal3, Htr1d, Epha8, Zbtb40, Pla2g2a, Micos10, Pax7, ENSMUSG00000095878, Gm13031, Mfap2, Cplane2, Zfp268, ENSMUSG00000094417, Gm13238, Zfp981, Gm21411, ENSMUSG00000093919,
Zfp989, ENSMUSG00000082248, Zfp985, ENSMUSG00000081179, Mtor, Ciroz, Gm13065, Tnfrsf9, Tnfrsf25, Gm13645, Gm13115, Dffb, Cep104, Mmel1, ENSMUSG00000098638, Rnf223, Lrrd1, Gm10482, Gm43680, Lrrc17, Gm18038, Drc11l, Mir671, ENSMUSG00000105422, Htr5a,
Rnf32, ENSMUSG00000105032, Tcf23, Slc4a1ap, Supt7l, AI839979, Gm15614, Nkx1-1, Mir3097, Adra2c, Man2b2, Evc, Evc2, Gm20052, Bod1l, Gm42555, Gm42750, ENSMUSG00000029089, Kcnip4, Gm43177, Gm43180, Pcdh7, 4932441J04Rik, Gm43041, Nwd2,
ENSMUSG00000104868, Pgcka1, Tmem156, Pds5a, Chrna9, Limch1, Phox2b, Gm42802, Gm42666, Hopx, ENSMUSG00000087541, Gm24524, Gm11116, Cxcl3, Gm19619, Gm25290, Ppef2, Naa11, ENSMUSG00000097516, Gm17092, ENSMUSG00000097877, Abcg3, Barhl2, Gm43421, Tmem271rt,
Atp5me, ENSMUSG00000118523, Rnf212, Chek2, Hscb, Sez6l, Wscd2, 1700069L16Rik, ENSMUSG00000107256, Rpl37rt, Mir7029, Gm14508, Gm14507, Gm13838, BC051077, ENSMUSG00000095477, Gm5563, Tbx5, Drc10, Gm15749, Oas1g, LOC118568726, Gm42830, Rhof, Setd1b,
Rilpl2, Tmem132b, Gm42498, Zfp11, Chchd2, Gm42588, Gm28616, ENSMUSG00000106800, Gm43372, ENSMUSG00000106913, Trim50, Ache, ENSMUSG00000081228, Zcwpw1, Gm15502, Gal3st4, C130050O18Rik, Gm16122, Zfp853, ENSMUSG00000089889, Gm42503, ENSMUSG00000105150, Zkscan14, Gsx1, Gm43156,
ENSMUSG00000106899, Gm15408, 4930500F04Rik, N4bp2l1, 1700019G24Rik, Tmem106b, Gm4876, ENSMUSG00000098988, Fezf1, Lrrc4, Tnpo3, Lrguk, Slc35b4, Bpgm, Gm23435, Ift56, Clec2l, ENSMUSG00000107574, Gm8038, ENSMUSG00000098435, ENSMUSG00000108081, Fkbp14, Crhr2, Aqp1, Herc6,
Fam13a, Grid2, ENSMUSG00000108242, Gm23346, Gm44427, Cd8b1, Smyd1, Atoh8, Rnf181, Gm17034, 2310069B03Rik, Sema4f, Aup1, Htra2, Ino80b, Slc4a5, ENSMUSG00000108780, ENSMUSG00000098591, Gm43588, ENSMUSG00000040078, Nat8f2, Tia1, Prokr1, Efcc1, Gm44210,
Gm20426, Aldh1l1, ENSMUSG00000107397, ENSMUSG00000108574, ENSMUSG00000087946, 1700049E22Rik, Cntn4, Gm15631, Bhlhe40, 0610040F04Rik, Emc3, Fancd2, Slc6a1, Atg7, Timp4, Rpl32, Snora7a, ENSMUSG00000082474, Alox5, ENSMUSG00000107434, Zfp239, ENSMUSG00000082791, Tmem121b, Hdhd5, Gm44074,
Gm44124, ENSMUSG00000108125, M6pr, A2ml1-ps, C1ra, C1rb, Pianp, Acrbp, 4930557K07Rik, Mir7045, Iffo1, Scnn1a, Fgf23, 9330179D12Rik, Ccnd2, ENSMUSG00000107060, Olr1, Styk1, ENSMUSG00000107771, Gm22881, Wbp11, Strap, Gm7384, Ldhb, Abcc9,
ENSMUSG00000108161, Itpr2, Far2, ENSMUSG00000086777, Gm17216, Mir290a, Mir290b, Cacng6, 3300002P13Rik, Tnnt1, Dnaaf3, Gm36210, Peg3, Gm44587, Zfp329, Mzf1, Prkd2, Ptgir, Gm44561, Gm44658, Gm44659, Ceacam19, Gm44943, ENSMUSG00000088354, Lypd5,
ENSMUSG00000108360, Pinlyp, Xrcc1, Erfl, Ceacam1, Dmac2, Gm45225, Mia, Gm21983, Hipk4, Zfp850, Gm44702, ENSMUSG00000109307, Mir1963, Ryr1, Gm44632, ENSMUSG00000100111, Zfp420, Alkbh6, Kirrel2, Nphs1, Nphs1os, Fxyd7, Gm12781, Gm35611,
Slc7a10, AI987944, Gm17102, Siglecl2, Zfp719, Ctu1, Klk13, Klk8, Lrrc4b, Josd2, Snord35a, Snord34, Mir7055, Kcnj11, Gm44969, Gm44913, Dbx1, Gm26482, Gm44718, Lrrk1, Adamts17, Igf1r, Gm29683, ENSMUSG00000108812, Gm44738,
Gm7580, Akap13, ENSMUSG00000052629, Acan, Gm26633, Fanci, ENSMUSG00000082400, Mir9-3, Gm45168, Rhcg, Zscan2, ENSMUSG00000109401, ENSMUSG00000093107, Gm32850, Gm45056, Rab38, Gm44860, Rab30, ENSMUSG00000074024, Clns1a, Rsf1os2, Gdpd4, Myo7a, Gm45187, Klhl35,
Chrdl2, Dnajb13, ENSMUSG00000082210, ENSMUSG00000073985, Trim21, Trim12c, Olfml1, Cyb5r2, Gm25636, ENSMUSG00000088671, Gm45614, ENSMUSG00000108650, Nucb2, Gm23229, Vwa3a, Gm44661, Prkcb, Aqp8, Spns1, ENSMUSG00000106521, ENSMUSG00000064429, Cd2bp2, Gm43580, Plpp4, ENSMUSG00000109104,
Hmx2, Gm9341, Gm18258, Cfap46, Adam8, Msx3, Ano9, Mir483, ENSMUSG00000099240, ENSMUSG00000096999, Ccnd1, Xab2, Pet100, ENSMUSG00000086805, ENSMUSG00000087876, Elavl1, 1700029H14Rik, Rasa3, Dlgap2, ENSMUSG00000098322, ENSMUSG00000083218, ENSMUSG00000098476, ENSMUSG00000095766, Gm24735, Ank1,
Mir486, Mir3107, Nkx6-3, Gm45164, ENSMUSG00000109237, Gm10689, Gm45238, Gm45413, Brf2, Tti2, Snord13, Mak16, Gm29243, Gm16192, Zfp353-ps, Pdlim3, Gm31786, Spata4, ENSMUSG00000089708, Hpgd, Fbxo8, Cep44, Hdnr, Gm32568, Tktl2,
Nat3, Lpl, ENSMUSG00000101854, Gm35256, Ccdc194, Niban3, Zfp961, Fam32a, Hmox1, Mcm5, ENSMUSG00000074235, Gm45285, Ttc29, ENSMUSG00000064926, Il27ra, Mylk3, ENSMUSG00000090043, Gm45665, ENSMUSG00000110274, Irx6, ENSMUSG00000110714, Nlrc5, ENSMUSG00000097194, Mir7072, Kifc3,
Gm45892, Agrp, ENSMUSG00000054069, D030068K23Rik, Dhodh, Marveld3, Cog4, Sf3b3, Fcsk, Mlkl, Atmin, Meak7, ENSMUSG00000097702, ENSMUSG00000104484, Gm28324, Def8, ENSMUSG00000095376, ENSMUSG00000095749, ENSMUSG00000094270, Pcnx2, A730098A19Rik, Kcnk1, Gm26397, Nrp1, Mir1903,
Fat3, Gm53025, Mir7081, ENSMUSG00000099192, ENSMUSG00000094627, Matcap2, Jam3, Opcml, Kirrel3, Fez1, Nrgn, Gm47347, ENSMUSG00000111504, Gm48565, Gm48784, ENSMUSG00000111726, Gm47542, Hyou1, ENSMUSG00000111088, Gm3953, Gm47239, Bace1, 2900052N01Rik, Gm31816, Nxpe4,
Plet1, Mir34b, Mir34c, Gm7395, ENSMUSG00000076281, Gm47176, Neil1, Commd4, Scamp5, Gm47271, Spesp1, Fem1b, Gm22145, M5C1000I18Rik, C2cd4b, Foxb1, ENSMUSG00000111043, Gm10642, Gm44503, Dnaaf4, Gm20649, Onecut1, Bcl2l10, Hcrtr2, ENSMUSG00000065037,
Gsta4, Gm47430, D430036J16Rik, Mei4, Ube3d, Ctsh, Gm24178, Prr23a1, Foxl2, Foxl2os, Ky, Srprb, Tmem108, Col6a6, Gm17041, Rbm5, Mir7088, Amt, ENSMUSG00000095798, Gm24259, Elp6, Mir8107, Ccdc12, Prss44, Ccrl2,
4930545L08Rik, Susd5, ENSMUSG00000097240, Eomes, Golga4, Acaa1b, Exog, 4930516B21Rik, Gm24044, 1700020M21Rik, Gm47128, 2010315B03Rik, Flicr, Ppp1r3f, Gm14703, Ndufb11, Rbm10, Zfp182, Akap17b, Btg1c, Rhox10, Mcts1, Zfp280c, Rbmx2, Gpc3,
Rtl8b, Mmgt1, Zic3, Tmem185a, Mamld1, Zfp275, Haus7, Slc6a8, Naa10, Fam50a, F8, Fundc2, Dxz4, Pls3, Pdk3, Arhgef9, Zc4h2, Stard8, Slc7a3, Gjb1, ENSMUSG00000084142, Gm14858, Jpx, ENSMUSG00000099189, Magee2,
5530601H04Rik, Chm, Gla, Hnrnph2, Esx1, Rnf128, Morc4, ENSMUSG00000086441, Mir3475, Psmd10, Atg4a, Col4a5, ENSMUSG00000106151, Ammecr1, Fgd1, Iqsec2, Kantr, Tspyl2, Gm15156, Syap1, Gpm6b, ENSMUSG00000087677, Ddx3y, Gm37329, Gm16041,
Atp6v1h, ENSMUSG00000079671, Mcmdc2, Ppp1r42, ENSMUSG00000095780, ENSMUSG00000098163, ENSMUSG00000069620, Eya1, Pi15, Crispld1, Gm16070, Gm45784, Gsta3, Adgrb3, Gm9884, Gm29228, Gm28631, Mir5103, ENSMUSG00000102336, Prss39, Prss40, 1110002O04Rik, Gm33222, ENSMUSG00000104201, Gm33533,
Zap70, Lyg1, Mir6349, ENSMUSG00000097083, Creg2, Il1r2, Gm37347, Il1rl2, ENSMUSG00000094136, ENSMUSG00000103106, ENSMUSG00000060424, Gm20646, ENSMUSG00000097063, ENSMUSG00000089877, Dnah7b, Dnah7c, ENSMUSG00000101702, Gm37242, Dnah7a, ENSMUSG00000089245, Gm8531, Gm25502, Cdk15, ENSMUSG00000103821, ENSMUSG00000083355,
Gm4208, Cryga, Gm24729, Gm28818, Gm4319, ENSMUSG00000094655, Rpl37a, 6030407O03Rik, Gpbar1, Vil1, Gm37733, ENSMUSG00000099472, Cfap65, Glb1l, Stk16, Ptprn, Resp18, Des, ENSMUSG00000100562, Gm29187, Daw1, Rpl19-ps1, ENSMUSG00000098842, Sp110, Gm16094,
Sp140, Sp100, Gm17017, A630001G21Rik, 4933407L21Rik, Gm18180, Chrnd, Ngef, Ugt1a5, ENSMUSG00000100908, Gm29336, Gm37297, Col6a3, Mlph, Gm28199, Rbm44, ENSMUSG00000101705, Gm29101, Gal3st2b, Gm29461, Serpinb7, Cdh7, Gm28189, Cntnap5a, Gm17916,
Gm28882, Mir6346, Inhbb, ENSMUSG00000101386, Ddx18, Rpl28-ps1, Thsd7b, ENSMUSG00000100257, Gm37163, Pigr, Gm25549, Gm28914, ENSMUSG00000101102, Snrpe, Ppfia4, Gm37552, Rnu7-ps3, Gm9687, Gm37764, Prg4, ENSMUSG00000103238, Gm6652, Gm28286, Cacna1e, Gm29441,
ENSMUSG00000102961, Sec16b, Gm22357, Gm5049, 4930558K02Rik, Mir199a-2, Dnm3os, Fmo4, ENSMUSG00000092188, F5, Ccdc181, Gm32391, Gm26685, ENSMUSG00000103383, Gpr161, Adcy10, Gm38210, ENSMUSG00000088618, Styxl2, Gm37982, Gm37524, Ddr2, Gm6345, Fcrlb, Fcgr3,
Nr1i3, Arhgap30, Cd244a, Cd48, ENSMUSG00000103083, Gm37950, Kcnj10, Gm7804, ENSMUSG00000104351, Vsig8, Aim2, Gm38053, Gm37463, Zbtb18, Gm16564, Gm37267, Mixl1, Gm37069, Capn8, Gm37516, Gm38332, Gm37662, Lyplal1, Gm26169, Tgfb2,
Gm29491, D1Pas1, Gm37912, Gm38155, Esrrg, Gm28172, Gm38161, ENSMUSG00000103653, Myct1, ENSMUSG00000110983, Ppil4, Gm30906, Gm24343, Gm48844, Gm23892, Gm4922, ENSMUSG00000110938, Il22ra2, ENSMUSG00000092051, Gm26577, 4930455C13Rik, Gm26581, Gm10825, Slc2a12, Vnn3,
Gm47693, Gm48045, ENSMUSG00000111876, Frk, Gm47054, Traf3ip2, Gm16364, ENSMUSG00000111620, Slc60a2a, Rpf2, ENSMUSG00000111665, Gm47867, Gm8948, ENSMUSG00000111293, Gm47926, Gm48066, Gm47388, Gm26016, Gm47017, Grik2, Gm48123, Gm47607, Zfa-ps, Gm36173, Fam184a,
Pkib, Fabp7, Duxf3, Gm23223, Pla2g12b, Dnajb12, Tbata, ENSMUSG00000112058, Npffr1, Macroh2a2, Neurog3, Srgn, ENSMUSG00000088674, Dnajc12, ENSMUSG00000112619, 4930521O17Rik, Gm40685, Gm20609, ENSMUSG00000112789, Derl3, S100b, ENSMUSG00000112612, Krtap10-28, ENSMUSG00000112662, ENSMUSG00000112652,
Fgf22, Grin3b, Gadd45b, Snord37, ENSMUSG00000090230, Ncln, BC024063, Gm4924, Gm47561, 4930463O16Rik, Rfx4, ENSMUSG00000112326, Bpifc, Gm15990, Gm16271, Ascl1, Slc17a8, Gm25390, Gm31592, Gm47344, ENSMUSG00000087798, Gm48868, Gm47725, ENSMUSG00000096486, Gm33782,
Mir3966, Ccer1, Gm8633, Dusp6, Ppfia2, ENSMUSG00000093762, Brcc3dc, Gm23698, Glipr1, Gm47524, Lgr5, Ptprb, Lrrc10, ENSMUSG00000112796, ENSMUSG00000112711, Gm37852, Grip1os3, Gm48118, ENSMUSG00000088924, 4921513I03Rik, Gm48202, Gm15961, Tspan31, A730063M14Rik, Slc26a10,
Shmt2, Gm16229, Myo1a, Gm52965, Apon, Gm23241, Rdh5, Neurod4, Gm18755, Gm31793, Pisd-ps1, Gm12735, ENSMUSG00000084310, ENSMUSG00000084170, Mtfp1, ENSMUSG00000065627, Thoc5, Gm22471, Myo1g, Gm11977, Adcy1, Gm25058, 4933406G16Rik, Gm37439, Gm26253,
Zrsr1, ENSMUSG00000032889, Efemp1, Cfap36, Mtif2, Fem1al, Gm12094, Gm29237, ENSMUSG00000087474, Erlec1, Snrnp25, Foxi1, Insyn2b, ENSMUSG00000085090, Mir103-1, Gm12124, Fbll1, Tenm2, Gm12131, Gabra1, Sgcd, Gm12192, Zfp454, Prop1, Or1x2,
Zfp354a, Gm39822, Lyrm7os, ENSMUSG00000044751, ENSMUSG00000081749, ENSMUSG00000089280, Gm12249, Mrpl22, 4930438A08Rik, Lypd9, Trim58, Or2w3b, Gm12259, Btnl10, Trim11, 2310058D17Rik, Gjc2, Mir6921, ENSMUSG00000098349, Drg2, ENSMUSG00000082032, Gm12278, ENSMUSG00000086674, Gm24151, Cdrt4os1,
ENSMUSG00000085532, ENSMUSG00000085113, Myh2, ENSMUSG00000084522, Snord118, Gm12306, Hes7, Alox8, Gucy2e, Dnah2, Gm24029, Slc35g3, Fgf11, Acadvl, Asgr1, Gm21988, Gltpd2, 4930544D05Rik, Gm12320, Nlrp1a, Aipl1, Fbxo39, Gm12712, ENSMUSG00000092725, Haspin,
Ctns, Gm49340, Spata22, Tsr1, Gm28180, ENSMUSG00000106179, Rph3al, ENSMUSG00000024205, Bhlha9, ENSMUSG00000082550, Nufip2, ENSMUSG00000064540, ENSMUSG00000055072, AU040972, Gm24454, Ccl7, Ccl11, ENSMUSG00000081828, Slfn5os, ENSMUSG00000111713, Slfn4, Pex12, Wfdc21, Acaca, ENSMUSG00000092644,
ENSMUSG00000080791, Gm22387, Gm11479, Gm22883, Septin4, Gm23507, Scpep1os, Elobl, Dgkeos, Wfikkn2, ENSMUSG00000081586, Ppp1r9b, ENSMUSG00000085992, Gm11535, Hoxb8, Hoxb4, Hoxb3os, Hoxb1, Osbpl7, Gm11572, Mir6927, Pnmt, Gsdma, Med24, Tns4,
Gm11940, A830036E02Rik, Krt39, Krtap4-1, Gm12347, Gm12348, Gm53036, Dhx58, Psmc3ip, ENSMUSG00000092762, Becn1, Aoc3, Vat1, Nbr1, Brca1, LOC666331, ENSMUSG00000064702, 4930417O22Rik, Gm20659, Bloodlinc, Higd1b, Eftud2, Dnaaf19, Plcd3, Acbd4,
Lrrc37a, Lrrc37, Gm25362, Mrc2, Pecam1, Gm11715, Gm11716, Gm11714, C330019F10Rik, Cacng1, Mir7223, ENSMUSG00000086733, ENSMUSG00000020624, ENSMUSG00000078251, 1700001J04Rik, 1700092K14Rik, Cd300ld, Cd300e, Ush1g, Otop3, ENSMUSG00000085072, Trim80, Mir3968, ENSMUSG00000084277, Erln,
H3f3b, Srp68, ENSMUSG00000064588, Snord1a, Snord1b, St6galnac1, ENSMUSG00000098792, Gm11745, Gm34418, ENSMUSG00000085434, Gm11726, Lgals3bp, Mir6934, Card14, Mir338, Mir3065, Reno1, ENSMUSG00000043993, ENSMUSG00000104657, Oxld1, Ccdc137, ENSMUSG00000053613, Gm11771, Dus1l, ENSMUSG00000084597,
Gm48610, Gm46323, Osr1, 9530020I12Rik, Msgn1, ENSMUSG00000113009, Rpl21-ps2, Gm48398, Gm48636, Gm20535, Gm4425, Gm47705, Rsad2, Myt1l, Alkal2, Gm25408, 5430401H09Rik, Sostdc1, Gm43517, ENSMUSG00000112746, Egln3, Gm10465, Gm27014, ENSMUSG00000113467, Psma6,
Aldoart2, Sfta3, C87198, Slc25a21, Wdr20rt, Mir681, Gm48143, Gm26709, Sertad4b-ps, Gm39473, Kcnh5, ENSMUSG00000088356, Zfp36l1, Gm47767, Galnt16, ENSMUSG00000097801, Ccdc177, 1700052I22Rik, Gm17191, Papln, Acot4, ENSMUSG00000113475, Acot6, Vrtn, D030025P21Rik,
ENSMUSG00000093629, Gm38355, Gm46369, Batf, Gm805, 4732487G21Rik, Gm22004, ENSMUSG00000091942, Zdhhc22, Ahsa1, Vipas39, ENSMUSG00000106561, Eif1ad8, ENSMUSG00000113089, Pramel51, Eif1ad15, ENSMUSG00000064412, Gm47370, Gm47116, Gm47177, ENSMUSG00000113268, Psmc1, Nrde2, Gm48771, Gm37019,
Serpina3g, Gm56487, Bdkrb1, ENSMUSG00000113415, Bcl11b, ENSMUSG00000097847, 3110009F21Rik, Gm17111, 6030440G07Rik, Gm15996, Gm38123, Mir6939, Ighv1-69, ENSMUSG00000099907, Tmem196, Akr1c14, Gm8784, ENSMUSG00000088609, Gpr137b-ps, Gm18262, Gm47882, Gm30893, Gm48444, Gm48491, Trgv7
